Organism: Homo sapiens
Source: miEAA, miRTarBase mature

microRNAs (25):
- hsa-miR-125a-5p
- hsa-miR-125b-5p
- hsa-miR-137-3p
- hsa-miR-25-3p
- hsa-miR-32-5p
- hsa-miR-345-3p
- hsa-miR-363-3p
- hsa-miR-367-3p
- hsa-miR-4267
- hsa-miR-4319
- hsa-miR-4323
- hsa-miR-4325
- hsa-miR-4732-3p
- hsa-miR-4797-5p
- hsa-miR-500a-3p
- hsa-miR-539-5p
- hsa-miR-580-3p
- hsa-miR-670-5p
- hsa-miR-6736-3p
- hsa-miR-6796-3p
- hsa-miR-7106-3p
- hsa-miR-7113-3p
- hsa-miR-7703
- hsa-miR-92a-3p
- hsa-miR-92b-3p

microRNA set: PPP1R37
